Organism: Mus musculus
Source: Gene Ontology annotations
Aspect: biological process
Evidence codes: IEA electronic annotation; ISO sequence orthology

Genes annotated directly (2):
- Recql5 (RecQ protein-like 5): involved in, IEA; ISO
- Cdk1 (cyclin dependent kinase 1): acts upstream of or within, ISO

GO term: mitotic DNA-templated DNA replication
A DNA replication process that uses parental DNA as a template for the DNA-dependent DNA polymerases that synthesize the new strands during the mitotic cell cycle.
Identifier: GO:1990506
Synonyms: mitotic DNA-dependent DNA replication
Parent terms: is a mitotic DNA replication
